15834136-Table8
Homo sapiens, Harmonizome dataset GeneSigDB Published Gene Signatures

Study: PMID:15834136
Link: http://genesigdb.org/genesigdb/signaturedetail.jsp?signatureId=15834136-Table8
Set type: PubMedID
Association: gene-PubMedID associations by PubMedID of publication reporting gene signature
Measurement: association by data aggregation

Genes (8):
SMAD5 BMPR2 BMP7 SMAD1 BMP8A BMPR1A BMP2 BMP4
